Organism: Homo sapiens
Source: Harmonizome dataset CTD Gene-Chemical Interactions
Set type: chemical
Association: gene-chemical associations by manual literature curation
Measurement: association by literature curation

Genes (21):
MAPK9, CASP9, CASP3, CCAR1, CCL5, VEGFA, CXCL8, CCL2, IL6R, CCL3, TIA1, MAPK3, CCL4, MAPK8, PARP1, MAPK1, AKAP9, TARDBP, MAPK14, MAPT, CAPRIN1

Set: Emetine
Link: http://ctdbase.org/detail.go?type=chem&acc=D004640
